microRNA set: protein tyrosine kinase inhibitor activity (GO:0030292)
Species: Homo sapiens
Database: miEAA, GO Annotations indirect mature

microRNAs (182):
hsa-let-7f-5p, hsa-miR-106a-5p, hsa-miR-106b-5p, hsa-miR-1180-3p, hsa-miR-1205, hsa-miR-1226-3p, hsa-miR-124-3p, hsa-miR-1250-3p, hsa-miR-126-5p, hsa-miR-1273h-5p, hsa-miR-1288-3p, hsa-miR-129-5p, hsa-miR-1304-5p, hsa-miR-130a-3p, hsa-miR-130b-3p, hsa-miR-130b-5p, hsa-miR-132-3p, hsa-miR-140-3p, hsa-miR-142-5p, hsa-miR-1468-3p, hsa-miR-149-3p, hsa-miR-153-5p, hsa-miR-155-5p, hsa-miR-15b-5p, hsa-miR-16-5p,
hsa-miR-17-5p, hsa-miR-183-5p, hsa-miR-185-5p, hsa-miR-186-5p, hsa-miR-18a-5p, hsa-miR-192-5p, hsa-miR-196b-5p, hsa-miR-1976, hsa-miR-19a-3p, hsa-miR-19b-3p, hsa-miR-203a-3p, hsa-miR-205-3p, hsa-miR-208a-5p, hsa-miR-208b-5p, hsa-miR-20a-5p, hsa-miR-20b-5p, hsa-miR-221-3p, hsa-miR-23b-3p, hsa-miR-296-3p, hsa-miR-29b-3p, hsa-miR-301a-3p, hsa-miR-301b-3p, hsa-miR-302c-3p, hsa-miR-30a-5p, hsa-miR-30b-3p,
hsa-miR-30b-5p, hsa-miR-30c-1-3p, hsa-miR-30c-2-3p, hsa-miR-30c-5p, hsa-miR-30d-5p, hsa-miR-30e-5p, hsa-miR-3122, hsa-miR-3199, hsa-miR-32-3p, hsa-miR-32-5p, hsa-miR-324-3p, hsa-miR-324-5p, hsa-miR-335-3p, hsa-miR-335-5p, hsa-miR-340-5p, hsa-miR-3609, hsa-miR-365a-5p, hsa-miR-365b-5p, hsa-miR-3666, hsa-miR-3667-3p, hsa-miR-3670, hsa-miR-3675-3p, hsa-miR-3689a-3p, hsa-miR-3689b-3p, hsa-miR-3689c,
hsa-miR-3692-3p, hsa-miR-377-5p, hsa-miR-383-3p, hsa-miR-3913-5p, hsa-miR-3942-3p, hsa-miR-4269, hsa-miR-4279, hsa-miR-4293, hsa-miR-4295, hsa-miR-4328, hsa-miR-4418, hsa-miR-4473, hsa-miR-4477a, hsa-miR-4505, hsa-miR-450a-1-3p, hsa-miR-451b, hsa-miR-4537, hsa-miR-454-3p, hsa-miR-455-3p, hsa-miR-455-5p, hsa-miR-4676-5p, hsa-miR-4684-5p, hsa-miR-4696, hsa-miR-4722-3p, hsa-miR-4724-5p,
hsa-miR-4728-5p, hsa-miR-4740-3p, hsa-miR-4765, hsa-miR-4795-3p, hsa-miR-4796-3p, hsa-miR-4797-5p, hsa-miR-485-5p, hsa-miR-508-3p, hsa-miR-509-3-5p, hsa-miR-509-5p, hsa-miR-512-3p, hsa-miR-518a-5p, hsa-miR-519a-3p, hsa-miR-519b-3p, hsa-miR-519c-3p, hsa-miR-519d-3p, hsa-miR-520f-3p, hsa-miR-526b-3p, hsa-miR-527, hsa-miR-548ah-5p, hsa-miR-548aj-5p, hsa-miR-548aw, hsa-miR-548c-3p, hsa-miR-548f-5p, hsa-miR-548g-5p,
hsa-miR-548x-5p, hsa-miR-5586-3p, hsa-miR-5590-3p, hsa-miR-575, hsa-miR-5787, hsa-miR-583, hsa-miR-6083, hsa-miR-6086, hsa-miR-627-3p, hsa-miR-627-5p, hsa-miR-6499-3p, hsa-miR-6502-3p, hsa-miR-651-3p, hsa-miR-6511b-5p, hsa-miR-6513-5p, hsa-miR-6516-5p, hsa-miR-658, hsa-miR-6715b-5p, hsa-miR-6727-3p, hsa-miR-6734-3p, hsa-miR-6747-3p, hsa-miR-6765-5p, hsa-miR-6771-3p, hsa-miR-6778-3p, hsa-miR-6779-5p,
hsa-miR-6780a-3p, hsa-miR-6780a-5p, hsa-miR-6781-3p, hsa-miR-6781-5p, hsa-miR-6785-5p, hsa-miR-6788-5p, hsa-miR-6799-5p, hsa-miR-6811-5p, hsa-miR-6868-3p, hsa-miR-6877-5p, hsa-miR-6881-3p, hsa-miR-6883-5p, hsa-miR-6884-5p, hsa-miR-7106-5p, hsa-miR-7111-3p, hsa-miR-744-5p, hsa-miR-759, hsa-miR-7977, hsa-miR-8052, hsa-miR-8055, hsa-miR-8062, hsa-miR-8081, hsa-miR-8485, hsa-miR-877-3p, hsa-miR-877-5p,
hsa-miR-887-5p, hsa-miR-891b, hsa-miR-924, hsa-miR-92a-3p, hsa-miR-92b-3p, hsa-miR-93-5p, hsa-miR-937-5p
